Organism: Rattus norvegicus
Source: Rat Genome Database disease ontology annotations
Evidence codes: ISO sequence orthology; ISS sequence or structural similarity

Genes annotated directly (3):
- Atp2b2 (ATPase plasma membrane Ca2+ transporting 2): ISO from ClinVar PMID:15829536
- C20h10orf105 (similar to human chromosome 10 open reading frame 105): ISO from ClinVar PMID:11138009
- Cdh23 (cadherin-related 23): ISO from CTD; ISO from OMIM; ISO from ClinVar PMID:11090341; 2 more

Disease: autosomal recessive nonsyndromic deafness 12
An autosomal recessive nonsyndromic deafness that is characterized by prelingual onset with severe to profound, stable hearing loss and has material basis in mutation in the CDH23 gene on chromosome 10q22.
Identifier: DOID:0110467
Synonyms: autosomal recessive deafness 12; AUTOSOMAL RECESSIVE NONSYNDROMIC HEARING LOSS 12; DFNB12
Parent terms: is a autosomal recessive nonsyndromic deafness
